ubiquitin-like protein ligase activity
Gallus gallus, Gene Ontology annotations

Catalysis of the transfer of a ubiquitin-like protein (ULP) to a substrate protein via the reaction X-ULP + S = X + S-ULP, where X is either an E2 or E3 enzyme, the X-ULP linkage is a thioester bond, and the S-ULP linkage is an isopeptide bond between the C-terminal glycine of ULP and the epsilon-amino group of lysine residues in the substrate.

Identifier: GO:0061659
Synonyms: small conjugating protein ligase activity
Parent terms: is a ubiquitin-like protein transferase activity
Child terms with annotated genes: Atg8-family ligase activity (1); ubiquitin protein ligase activity (293); NEDD8 ligase activity (3); SUMO ligase activity (10); UFM1 ligase activity (1)
Aspect: molecular function
Further genes annotated only to more specific terms: 302
Evidence codes: IBA biological aspect of ancestor

Genes annotated directly (2):
- PMLL (promyelocytic leukemia like): enables, IBA
- PML (PML nuclear body scaffold): enables, IBA
